Disease: Disorders of Sex Development
Species: Homo sapiens
Database: DisGeNET, all sources
UMLS: C0036875
Class: Congenital Abnormality

Score 0.3 or more (7):
- HSD17B3 (hydroxysteroid 17-beta dehydrogenase 3)
- LHCGR (luteinizing hormone/choriogonadotropin receptor)
- AKR1C1 (aldo-keto reductase family 1 member C1)
- AKR1C2 (aldo-keto reductase family 1 member C2)
- DHCR7 (7-dehydrocholesterol reductase)
- PPP1R12A (protein phosphatase 1 regulatory subunit 12A)
- AKR1C3 (aldo-keto reductase family 1 member C3)

Score 0.1 to 0.3 (1):
- NR5A1 (nuclear receptor subfamily 5 group A member 1)

Score below 0.1, mostly text-mined (31):
- SRY (sex determining region Y)
- SOX9 (SRY-box transcription factor 9)
- AR (androgen receptor)
- STAR (steroidogenic acute regulatory protein)
- AMH (anti-Mullerian hormone)
- CYP2B6 (cytochrome P450 family 2 subfamily B member 6)
- SOX10 (SRY-box transcription factor 10)
- SRD5A2 (steroid 5 alpha-reductase 2)
- TSPY1 (testis specific protein Y-linked 1)
- RSPO1 (R-spondin 1)
- KLK3 (kallikrein related peptidase 3)
- CYP11A1 (cytochrome P450 family 11 subfamily A member 1)
- CYP17A1 (cytochrome P450 family 17 subfamily A member 1)
- CYP19A1 (cytochrome P450 family 19 subfamily A member 1)
- DECR1 (2,4-dienoyl-CoA reductase 1)
- DMRT1 (doublesex and mab-3 related transcription factor 1)
- FGF9 (fibroblast growth factor 9)
- FOXF2 (forkhead box F2)
- GATA4 (GATA binding protein 4)
- MAP3K4 (mitogen-activated protein kinase kinase kinase 4)
- TSPYL1 (TSPY like 1)
- WNT5A (Wnt family member 5A)
- PPIG (peptidylprolyl isomerase G)
- MAMLD1 (mastermind like domain containing 1)
- GADD45G (growth arrest and DNA damage inducible gamma)
- QPCT (glutaminyl-peptide cyclotransferase)
- WWOX (WW domain containing oxidoreductase)
- HHAT (hedgehog acyltransferase)
- CBX2 (chromobox 2)
- TSPY3 (testis specific protein Y-linked 3)
- TSPY10 (testis specific protein Y-linked 10)
